Organism: Schizosaccharomyces pombe
Source: PomBase single-locus phenotype annotations

Genes whose perturbation gives this phenotype (2):
- abo1 (ATPase histone chaperone Abo1): abo1delta (deletion, Chromatin immunoprecipitation experiment) PMID:26582768
- asf1 (histone H3-H4 chaperone Asf1): asf1-33 (amino_acid_mutation, Not assayed or wild type, Chromatin immunoprecipitation experiment) PMID:22291963

Phenotype: decreased level of histone H3 at dh repeat
A cell phenotype observed in the vegetative growth phase of the life cycle in which the amount of histone H3 measured at centromeric dh repeat regions is lower than normal.
Identifier: FYPO:0003249
Synonyms: decreased level of histone H3 at dh repeat during vegetative growth; reduced level of histone H3 at dh repeat
Parent terms: is a decreased level of histone H3 in cell
